Organism: Homo sapiens
Source: Alliance of Genome Resources disease annotations
Evidence codes: IAGP association of genotype and phenotype; IDA direct assay; IEA electronic annotation; IEP expression pattern

Associated genes (53):
- ACKR1 (atypical chemokine receptor 1 (Duffy blood group)): marker, IEP PMID:38937456
- AKT1 (AKT serine/threonine kinase 1): marker, IEP PMID:31874165
- APOA1 (apolipoprotein A1): marker, IEP PMID:20463180
- BRD4 (bromodomain containing 4): implicated, IDA PMID:23759512
- CCR3 (C-C motif chemokine receptor 3): marker, IEP PMID:34790776
- CFLAR (CASP8 and FADD like apoptosis regulator): marker, IEP PMID:22582174
- CHI3L1 (chitinase 3 like 1): marker, IEP PMID:35222369
- CHIT1 (chitinase 1): marker, IEP PMID:22826322; IEP PMID:35222369; IEP PMID:35679109; 1 more
- CRLF2 (cytokine receptor like factor 2): marker, IEP PMID:24081992
- CXCL14 (C-X-C motif chemokine ligand 14): marker, IEP PMID:34790776
- CXCL5 (C-X-C motif chemokine ligand 5): marker, IEP PMID:11751193 | implicated, IAGP PMID:20137269
- DDR1 (discoidin domain receptor tyrosine kinase 1): implicated via orthology, IEA based on Ddr1 (Rno) | marker, IEP PMID:30119248
- EHMT2 (euchromatic histone lysine methyltransferase 2): implicated, IDA PMID:24652950
- EP300 (EP300 lysine acetyltransferase): marker, IEP PMID:30119248 | implicated via orthology, IEA based on Ep300 (Rno)
- F3 (coagulation factor III, tissue factor): marker, IEP PMID:10946084
- FGFR2 (fibroblast growth factor receptor 2): marker, IEP PMID:29722558
- FOSL2 (FOS like 2, AP-1 transcription factor subunit): implicated via orthology, IEA based on Fosl2 (Mmu)
- HBA1 (hemoglobin subunit alpha 1): marker, IEP PMID:20836851
- HBA2 (hemoglobin subunit alpha 2): marker, IEP PMID:20836851
- HBB (hemoglobin subunit beta): marker, IEP PMID:20836851
- HLA-DRB1 (major histocompatibility complex, class II, DR beta 1): implicated, IAGP PMID:21373184
- HSPA1A (heat shock protein family A (Hsp70) member 1A): implicated, IAGP PMID:26496868
- HSPA1B (heat shock protein family A (Hsp70) member 1B): implicated, IAGP PMID:26496868
- HSPA1L (heat shock protein family A (Hsp70) member 1 like): implicated, IAGP PMID:26496868
- IL2RA (interleukin 2 receptor subunit alpha): marker, IEP PMID:21309737
- IL33R (interleukin 33 receptor): marker, IEP PMID:14555548
- KLRK1 (killer cell lectin like receptor K1): marker, IEP PMID:19363685
- MAPT (microtubule associated protein tau): implicated, IAGP PMID:39425105
- MICA (MHC class I polypeptide-related sequence A): implicated, IAGP PMID:19363685 | marker, IEP PMID:19363685
- MIR184 (microRNA 184): marker, IEP PMID:31874165
- MIR31 (microRNA 31): marker, IEP PMID:31874165
- MMP1 (matrix metallopeptidase 1): marker, IEP PMID:18447576
- MMP3 (matrix metallopeptidase 3): marker, IEP PMID:21871427
- MUC1 (mucin 1, cell surface associated): marker, IEP PMID:22963039
- NEDD4L (NEDD4 like E3 ubiquitin protein ligase): implicated via orthology, IEA based on Nedd4l (Mmu)
- NTRK2 (neurotrophic receptor tyrosine kinase 2): marker, IEP PMID:21330466
- PARP1 (poly(ADP-ribose) polymerase 1): marker, IEP PMID:23260200
- POT1 (protection of telomeres 1): implicated via orthology, IEA based on Pot1a (Mmu)
- PTGS2 (prostaglandin-endoperoxide synthase 2): implicated, IDA PMID:20203246; IAGP PMID:21319594 | marker, IEP PMID:14511257
- RNASE3 (ribonuclease A family member 3): marker, IEP PMID:34790776
- RORA (RAR related orphan receptor A): marker, IEP PMID:34790776
- SERPINE2 (serpin family E member 2): marker, IEP PMID:25199049
- SETD2 (SET domain containing 2, histone lysine methyltransferase): implicated, IAGP PMID:33533494
- SFTPC (surfactant protein C): implicated via orthology, IEA based on Sftpc (Mmu)
- SLC40A1 (solute carrier family 40 member 1): marker, IEP PMID:34790776
- SMAD2 (SMAD family member 2): marker, IEP PMID:31874165
- SMAD6 (SMAD family member 6): marker, IEP PMID:31874165
- STAT3 (signal transducer and activator of transcription 3): marker, IEP PMID:22684844
- TERT (telomerase reverse transcriptase): implicated, IAGP PMID:17392301
- TFPI (tissue factor pathway inhibitor): marker, IEP PMID:10946084
- THBD (thrombomodulin): marker, IEP PMID:20418386
- TNF (tumor necrosis factor): implicated via orthology, IEA based on Tnf (Mmu)
- TSLP (thymic stromal lymphopoietin): marker, IEP PMID:24081992

Disease: idiopathic pulmonary fibrosis
A pulmonary fibrosis that is characterized by scarring of the lung characterized by stiffness in the lungs and makes it difficult to breathe.
Identifier: DOID:0050156
Synonyms: cryptogenic fibrosing alveolitis; familial idiopathic pulmonary fibrosis; fibrocystic pulmonary dysplasia; fibrocystic pulmonary dysplasias; Idiopathic Fibrosing Alveolitis, Chronic Form; idiopathic pulmonary fibroses
Parent terms: is a autosomal dominant disease; is a pulmonary fibrosis
